Relations of Homo sapiens SLC12A1 in MSigDB transcription factor motif sets, through Pathway Commons

SLC12A1 has its expression controlled by AR; CEBPA; CEBPB; FOXA1; MEF2A; PITX2.